Organism: Mus musculus
Source: miEAA, GO Annotations indirect mature

microRNAs (6):
mmu-miR-466f-3p, mmu-miR-466q, mmu-miR-466l-3p, mmu-miR-410-3p, mmu-miR-344e-3p, mmu-miR-344d-3p

microRNA set: nucleosome organization (GO:0034728)
